Relations of Homo sapiens ITGA2B in curated interaction databases, through Pathway Commons

ITGA2B interacts with APP (BioGRID) [PMID 27221710]; AUP1 (BioGRID/HPRD) [PMID 12042322]; BMI1 (IntAct) [PMID 34316702]; CALR (HPRD) [PMID 14985176]; CAMK2A (BioGRID) [PMID 1650365]; CD177 (IntAct) [PMID 21193407]; CD36 (BioGRID/HPRD) [PMID 11238109]; CD47 (HPRD) [PMID 9169439]; CIB1 (BIND/BioGRID/HPRD) [PMID 9030514, 10358085, 16582881, 24163826]; CLNS1A (BioGRID/HPRD) [PMID 15075326]; COL1A2 (HPRD) [PMID 11359786]; COL2A1 (BioGRID/HPRD) [PMID 7520045, 10772239]; CTSG (HPRD) [PMID 8400294]; F11R (HPRD) [PMID 11171323]; F2 (BioGRID/HPRD) [PMID 11487023]; FBXO6 (BioGRID) [PMID 22268729]; FGA (BioGRID/HPRD) [PMID 9058485, 11460491]; FGG (BioGRID) [PMID 16877710]; FLNA (IntAct/DIP) [PMID 25849143]; FN1 (BioGRID) [PMID 11478883]; GRB2 (BioGRID/HPRD) [PMID 8631894, 11964172]; ITGB3 (BIND/IntAct/DIP/BioGRID/HPRD) [PMID 1429573, 7531639, 8132607, 8400294, 8663236, 9030514 and 18 more]; PLA2G4A (BioGRID) [PMID 18840708]; PRKACA (BioGRID) [PMID 1650365]; RNF181 (BioGRID) [PMID 15075326, 18331836].
ITGA2B interacts with SHARPIN (BioGRID) [PMID 30804189]; STRN3 (BIND) [PMID 15378069]; TGM2 (HPRD) [PMID 10684262]; TLN1 (HPRD) [PMID 8663236, 16546176]; VTN (BioGRID) [PMID 888800000866]; VWF (IntAct/HPRD) [PMID 1737795, 30305279]; WAS (HPRD) [PMID 16582881].
ITGA2B is in a complex with CD47 (CORUM) [PMID 9169439, 10429193]; CD9 (CORUM) [PMID 10429193]; CIB1 (CORUM) [PMID 9030514]; F11R (CORUM) [PMID 11171323]; FN1 (CORUM) [PMID 10684262]; GP1BA (CORUM) [PMID 10429193]; ICAM4 (CORUM) [PMID 12477717]; ITGB3 (IntAct/CORUM) [PMID 8132607, 8663236, 9030514, 9169439, 10429193, 10684262 and 5 more]; PTK2 (CORUM) [PMID 9169439]; SRC (CORUM) [PMID 9169439]; TGM2 (CORUM) [PMID 10684262]; TLN1 (CORUM) [PMID 8663236].